Organism: Aspergillus nidulans FGSC A4
Source: Gene Ontology annotations
Aspect: biological process
Evidence codes: IBA biological aspect of ancestor; IEA electronic annotation

Genes annotated directly (4):
- ANIA_00896 (CybS family protein): involved in, IBA
- ANIA_02916 (succinate dehydrogenase): involved in, IBA; IEA
- ANIA_04164 (succinate dehydrogenase assembly factor SDH5): involved in, IBA; IEA
- ANIA_08793 (protein carC): involved in, IBA

GO term: mitochondrial electron transport, succinate to ubiquinone
The transfer of electrons from succinate to ubiquinone that occurs during oxidative phosphorylation, mediated by the multisubunit enzyme known as complex II.
Identifier: GO:0006121
Synonyms: mitochondrial electron transport, succinate to coenzyme Q; oxidative phosphorylation, succinate to ubiquinone
Parent terms: is a aerobic electron transport chain; part of mitochondrial ATP synthesis coupled electron transport
